# trunk ganglion

Organism: Danio rerio
Source: Alliance of Genome Resources curated wild-type expression
Aspect: zebrafish anatomy

Ganglion which is located in the trunk.

Genes expressed here (2):
- gata2a (GATA binding protein 2a): (Pharyngula:Prim-5, RNA in situ) PMID:16914492
- phox2a (paired like homeobox 2A): (Hatching:Long-pec, RNA in situ) PMID:10595509

Further genes annotated to more specific terms (29):
- alcama (activated leukocyte cell adhesion molecule a)
- ascl1a (achaete-scute family bHLH transcription factor 1a)
- cadm3 (cell adhesion molecule 3)
- calb2b (calbindin 2b)
- cbfb (core-binding factor subunit beta)
- cdh6 (cadherin 6)
- chga (chromogranin A)
- dbh (dopamine beta-hydroxylase (dopamine beta-monooxygenase))
- drgx (dorsal root ganglia homeobox)
- elavl3 (ELAV like RNA binding protein 3)
- fgf13a (fibroblast growth factor 13a)
- gap43 (growth associated protein 43)
- hand2 (heart and neural crest derivatives expressed 2)
- isl2a (ISL LIM homeobox 2a)
- l1camb (L1 cell adhesion molecule, paralog b)
- neurod1 (neuronal differentiation 1)
- neurog1 (neurogenin 1)
- ngfra (nerve growth factor receptor a (TNFR superfamily, member 16))
- pcp4a (Purkinje cell protein 4a)
- phox2bb (paired like homeobox 2Bb)
- prkcaa (protein kinase C, alpha, a)
- runx3 (RUNX family transcription factor 3)
- scn8aa (sodium channel, voltage gated, type VIII, alpha subunit a)
- socs4 (suppressor of cytokine signaling 4)
- sox10 (SRY-box transcription factor 10)
- stmn2b (stathmin 2b)
- terf2 (telomeric repeat binding factor 2)
- tfap2a (transcription factor AP-2 alpha)
- th (tyrosine hydroxylase)

Identifier: ZFA:0001573
Synonyms: trunk ganglia
Parent terms: is a ganglion
Child terms with annotated genes: dorsal root ganglion (22); sympathetic chain ganglion (5); superior cervical ganglion (9)
